RPGRIP1L
Homo sapiens, miEAA, miRTarBase mature

microRNAs (3):
- hsa-miR-1229-3p
- hsa-miR-192-5p
- hsa-miR-375-3p
